UTERUS
Homo sapiens, Enrichr library TISSUES Experimental 2025

Set type: genes or proteins expressed in a tissue or cell type
Resource: https://tissues.jensenlab.org/Search

Genes (2163):
A2ML1, AAAS, AAR2, AARS1, ABCA8, ABCB5, ABCB8, ABCF1, ABCF3, ABCG4, ABI1, ACAD11, ACHE, ACKR1, ACO2, ACOT6, ACP5, ACSL5, ACSM4, ACTL6A, ACTR10, ADAM29, ADAM33, ADAMTS1, ADAMTS10,
ADGRA2, ADGRD1, ADGRF4, ADGRG4, ADGRG5, ADGRL2, ADGRL4, ADH1B, ADIG, ADIPOQ, ADIPOR1, ADIRF, ADNP, ADRM1, AFMID, AGAP2, AGPAT1, AGR2, AHNAK2, AIFM1, AIM2, AIRE, AKAP1, AKAP13, AKAP17A,
AKAP8L, AKIP1, AKNA, AKR1C3, AKT1S1, ALAS2, ALCAM, ALDH1A2, ALG8, ALKAL2, ALLC, ALYREF, AMDHD1, AMFR, AMN, AMY1C, ANAPC16, ANAPC5, ANGPTL1, ANGPTL5, ANGPTL6, ANKH, ANKRA2, ANKRD11, ANKRD13D,
ANKRD30A, ANKRD30B, ANKRD31, ANKRD33B, ANKRD34B, ANKRD34C, ANKS4B, ANP32A, ANP32B, ANTXR1, ANTXR2, ANXA1, ANXA11, ANXA2, ANXA8L1, AOPEP, AP1B1, AP1G1, AP1M1, AP2S1, AP3D1, AP3M1, APBB3, APH1A, API5,
APLP2, APOL3, APOL5, APTX, AQP11, AQP3, ARAF, ARF1, ARF3, ARF4, ARF5, ARFGAP1, ARFIP2, ARGLU1, ARHGEF2, ARHGEF38, ARHGEF40, ARIH2, ARL13A, ARL4A, ARL6IP5, ARL6IP6, ARPC1A, ARPC4-TTLL3, ARPP19,
ARRB2, ARRDC3, ARSD, ASB15, ASCL4, ASDURF, ASRGL1, ASTL, ATG4B, ATIC, ATL3, ATOH8, ATOX1, ATP5F1A, ATP5MC2, ATP5MC3, ATP5ME, ATP5MF, ATP5MK, ATP5PF, ATP6V0C, ATP6V1C1, ATRAID, ATXN1, AUP1,
B3GALT2, B4GALT5, BABAM1, BABAM2, BAG3, BARHL1, BARHL2, BAZ2A, BBS1, BCAM, BCAS2, BCCIP, BCL2L1, BCL9L, BCLAF1, BEGAIN, BEND4, BET1L, BEX3, BHLHA9, BHLHE40, BHMT2, BICDL2, BIRC7, BLCAP,
BLM, BLOC1S2, BLOC1S6, BLVRA, BMF, BNC2, BNIP3L, BOC, BOK, BPNT2, BPTF, BRD2, BSDC1, BSG, BTBD2, BTBD6, BTG3, BTN3A1, BUB3, C1GALT1C1, C1QB, C1QC, C1QL3, C1R, C1S,
C2CD4B, C4A, C4BPB, CA7, CAB39, CABP5, CABP7, CACNA1E, CACNG1, CACNG5, CADM1, CALHM3, CALM2, CALM3, CALML3, CALU, CAMK2N1, CAMTA2, CANT1, CANX, CAPN1, CAPN6, CAPNS1, CAPRIN1, CARD8,
CARMIL2, CARTPT, CASD1, CASP5, CATSPERZ, CAV1, CAVIN2, CC2D1B, CC2D2A, CCAR1, CCDC107, CCDC12, CCDC124, CCDC141, CCDC15, CCDC158, CCDC160, CCDC172, CCDC198, CCDC25, CCDC39, CCDC66, CCDC69, CCDC9, CCDC91,
CCDC9B, CCL20, CCL21, CCL5, CCNB1IP1, CCNDBP1, CCNH, CCR9, CCT3, CCT7, CD151, CD164, CD302, CD320, CD52, CD81, CD9, CDC25A, CDC25C, CDC50A, CDCA7, CDH4, CDIPT, CDK10, CDK12,
CDK13, CDK16, CDKL1, CDKN1C, CDKN2AIP, CDT1, CEACAM16, CEBPZ, CELF1, CELF2, CELSR3, CEMIP, CENPB, CENPI, CENPT, CEP57, CEPT1, CERK, CERT1, CES5A, CFAP161, CFAP20, CFAP298, CFDP1, CFL2,
CGNL1, CHCHD2, CHCHD3, CHD3, CHD4, CHD8, CHD9, CHERP, CHID1, CHMP2B, CHMP5, CHP2, CHRAC1, CHRD, CHRDL2, CHRNA3, CHSY1, CHTOP, CIMIP2A, CINP, CIRBP, CKAP5, CKLF, CLCA2, CLCC1,
CLDN6, CLDN8, CLDN9, CLEC4C, CLEC4D, CLIC1, CLIC2, CLINT1, CLIP4, CLRN3, CMAS, CMIP, CMTM2, CMTM3, CMTM6, CNBD2, CNBP, CNDP2, CNFN, CNN1, CNOT11, CNOT2, CNOT7, CNTD1, CNTF,
CNTROB, COL19A1, COL1A2, COL5A2, COL6A1, COL7A1, COLEC10, COMMD3-BMI1, COMMD6, COMMD7, COPG1, COPG2, COPS5, COPS6, COPS7B, COX14, COX16, COX4I1, COX5A, COX5B, COX7A1, COX7A2L, COX7C, COX8C, COXFA4,
CPQ, CPSF6, CPSF7, CPT1A, CPXM1, CREB1, CREB3L1, CREBBP, CREBL2, CRELD1, CREM, CRIM1, CRIP2, CRMP1, CRNKL1, CRTC2, CRY1, CRY2, CRYBB3, CS, CSAD, CSNK1D, CSRNP2, CST3, CST9,
CT83, CTDNEP1, CTDSP1, CTNNA1, CTNNAL1, CTPS1, CTSA, CTSK, CTTN, CUL4A, CUX1, CUX2, CXCL2, CXCL8, CXCR4, CYB5B, CYB5R2, CYBRD1, CYFIP1, CYSLTR2, CYSRT1, CYSTM1, CZIB, D2HGDH, DAB2IP,
DACH2, DALRD3, DAPL1, DAXX, DAZAP2, DBN1, DBNDD1, DCAF12, DCAF16, DCAKD, DCDC2B, DCDC2C, DCN, DCTN1, DCTN2, DDAH2, DDIT3, DDIT4, DDIT4L, DDR1, DDR2, DDX11, DDX23, DDX39B, DDX41,
DDX46, DDX47, DDX53, DEDD, DEFB1, DEK, DEPDC7, DERA, DES, DGCR2, DGLUCY, DHDH, DHH, DHRS1, DHRS3, DHRS9, DHX36, DHX38, DHX9, DIP2A, DISP3, DLG5, DMPK, DMRT2, DMRTA2,
DMWD, DNAH10, DNAI1, DNAJB1, DNAJB2, DNAJB8, DNAJC1, DNAJC11, DNAJC13, DNAJC19, DNAJC7, DPAGT1, DPF2, DPH1, DPH6, DPP6, DPPA2, DPT, DPY19L1, DPYSL3, DR1, DRAXIN, DRC2, DRD1, DRICH1,
DSG1, DSTN, DUS1L, DUSP11, DUSP3, DUSP5, DYNC1LI2, DYNC2I2, DYNLL1, DYNLL2, DYNLT1, EBF4, ECE1, ECHS1, ECI2, ECRG4, EEF1D, EEF2, EEIG1, EFCAB10, EFCAB12, EFCAB14, EFCAB3, EFNA2, EFTUD2,
EHD1, EHD4, EHMT1, EHMT2, EIF1, EIF1AX, EIF1B, EIF2AK1, EIF2S3B, EIF3CL, EIF3F, EIF3G, EIF3J, EIF3K, EIF4A2, EIF4A3, EIF4B, EIF4E2, EIF4G1, EIF4H, EIF5B, ELAC2, ELOB, ELOVL6, ELP2,
ELP3, ELP5, ELP6, EMC10, EMC4, EME1, EML3, EMP1, EMP3, EN1, ENAH, ENDOU, ENO1, ENOSF1, ENTPD4, EPB41L1, EPB41L3, EPC2, EPCAM, EPHA10, EPHA6, EPS15L1, EPS8, ERCC5, ERGIC1,
ERH, ERI3, ERLIN2, ESD, ESPL1, ESR1, ESR2, ESYT1, ETS2, EVX2, EWSR1, EXOC3, EXOC5, EXOC7, EXOSC10, FABP3, FAM114A1, FAM117A, FAM120AOS, FAM168A, FAM168B, FAM180B, FAM186A, FAM204A, FAM20A,
FAM47E-STBD1, FAM76B, FAM78A, FANCL, FARP1, FAT2, FBH1, FBL, FBRSL1, FBXL18, FBXL3, FBXL5, FBXO25, FBXW2, FBXW4, FCHO2, FFAR3, FGFBP2, FGL1, FGL2, FHDC1, FHIP1A, FHIP2A, FHIP2B, FHL2,
FIGN, FIS1, FKBP10, FKBP7, FKBP8, FLACC1, FLOT1, FLT3, FMNL2, FMOD, FMR1, FNBP4, FOS, FOXD3, FOXH1, FOXL2NB, FOXN4, FOXO4, FRA10AC1, FREM1, FRG1, FRMPD4, FSIP1, FSIP2, FSTL1,
FSTL4, FSTL5, FTSJ1, FUBP1, FUBP3, FUS, FXR1, FYTTD1, G3BP1, G3BP2, G6PC3, GAB4, GABARAP, GABRA4, GALNT1, GALNT11, GALNT8, GARIN1B, GARIN5B, GARIN6, GATA4, GATD3, GCC2, GCNT7, GCSAML,
GDE1, GDPD2, GET1, GFPT1, GFUS, GGA2, GGN, GGPS1, GIMAP4, GJA1, GJC3, GJD2, GJD3, GJD4, GLDN, GLG1, GLIPR1, GLIPR2, GLMP, GLO1, GLOD5, GLRX5, GLT6D1, GLYATL2, GMFB,
GMNC, GMPS, GNAI3, GNG10, GNL1, GNPAT, GOLGA7, GOLGA7B, GOLGA8A, GOLGB1, GOLIM4, GOLM2, GOLPH3L, GPALPP1, GPATCH8, GPBP1, GPR132, GPR139, GPR150, GPR21, GPR3, GPR62, GPRASP2, GPS1, GPX8,
GRAMD2A, GRAMD2B, GRK7, GRM5, GSC2, GSG1L, GSPT1, GSTK1, GSTO1, GTF2F1, GTF2F2, GTF2H2C, GTF2H3, GTF2I, GTF3C1, GTF3C3, GTF3C5, GUCA1B, GYG1, H1-0, H1-1, H1-3, H1-4, H2AC12, H2AP,
H2BW2, H3-3B, H3-4, H3C13, H3C7, HACL2, HADH, HAL, HARS1, HAT1, HAUS1, HCRT, HDAC2, HDGF, HEATR9, HEPHL1, HERC4, HESX1, HEXB, HEYL, HGSNAT, HIGD1A, HINFP, HLA-A, HLA-B,
HLA-C, HLA-DMA, HLA-DMB, HLA-DPA1, HLA-DQA1, HLA-DQB2, HLA-DRA, HLA-DRB1, HLA-DRB3, HLA-E, HMG20A, HMG20B, HMGB1, HMGCR, HMGN4, HNF4G, HNMT, HNRNPA1, HNRNPA2B1, HNRNPA3, HNRNPAB, HNRNPC, HNRNPD, HNRNPF, HNRNPH3,
HNRNPK, HNRNPL, HNRNPM, HNRNPU, HOXA10, HOXB9, HOXC5, HOXD10, HOXD12, HOXD8, HOXD9, HRH4, HSD17B10, HSD17B11, HSD17B12, HSD17B14, HSF1, HSF4, HSP90B1, HSPA1A, HSPA5, HSPA9, HSPB8, HTATSF1, HTR1D,
HYOU1, IAH1, IARS1, IDH2, IDH3B, IDS, IER2, IER3, IFI27L2, IFI30, IFI44, IFNGR2, IFRD2, IFT20, IFT22, IFT27, IFT43, IFT52, IGFBP1, IGFBP2, IGFBP6, IGFN1, IGSF11, IGSF22, IL10,
IL13, IL17RB, IL36R, IL36RN, ILF2, ILF3, ILRUN, IMMP1L, IMMP2L, IMP4, INPP5K, INSRR, INTS1, INTS3, INTS8, IP6K2, IQCK, IQGAP1, IRAK1, IRF2BP2, IRX1, IRX6, ISG15, ISG20L2, ITFG1,
ITGA11, ITGB1, ITGB1BP1, ITM2C, ITPRID2, ITPRIP, ITPRIPL1, ITSN1, IVL, JAG1, JAM2, JAM3, JMJD6, KANK4, KANSL2, KARS1, KAT8, KCNA6, KCNE1, KCNH6, KCNJ10, KCNJ12, KCNJ13, KCNJ15, KCNJ16,
KCNJ6, KCNQ3, KCNS2, KCTD15, KCTD17, KCTD20, KDM1A, KDM2A, KDM3B, KDM5C, KEAP1, KEL, KHDC3L, KHDRBS1, KIAA2013, KIF14, KIF18A, KIF21B, KIF25, KIF2A, KIFC3, KIRREL1, KLC4, KLF13, KLF3,
KLHL31, KLHL42, KLHL6, KLRG2, KMT2C, KMT5A, KRIT1, KRT1, KRT19, KRT24, KRT36, KRT37, KRT40, KRT5, KRT6A, KRT6C, KRT7, KRT75, KRT83, KRT86, KRTAP23-1, KRTAP8-1, KRTDAP, KSR1, KTN1,
LAMP1, LAMTOR1, LAMTOR2, LAMTOR5, LANCL3, LAPTM4B, LBR, LCAT, LCN2, LDAF1, LDHAL6A, LEKR1, LEMD2, LENEP, LENG8, LEPROTL1, LGALS1, LGALS7B, LGI1, LGI3, LHFPL3, LHFPL6, LHFPL7, LHX2, LIMS1,
LIMS2, LIN28A, LKAAEAR1, LLPH, LMAN1, LMNA, LOC102723553, LOC102724023, LONP2, LPCAT2, LRAT, LRBA, LRCH3, LRFN2, LRIT3, LRP11, LRPPRC, LRRC18, LRRC26, LRRC32, LRRC47, LRRC4C, LRRC53, LRRC59, LRRC73,
LRRFIP1, LRRIQ4, LRTM1, LSM1, LSM6, LSP1, LTA4H, LTB4R2, LTBP1, LTBP4, LUC7L, LUC7L2, LY6D, LY6E, LYPD2, LYPLA2, LYPLAL1, LYRM1, LYRM9, LYSET, LZTR1, MAB21L3, MACROD1, MAFK, MAGEB17,
MAGED1, MAGED2, MAGEH1, MAGT1, MAN1A2, MAN2B1, MANBAL, MANF, MANSC1, MAP1LC3A, MAP3K4, MAP4, MAP4K4, MAP6D1, MAP7D1, MAP7D2, MAPK1IP1L, MAPK4, MARCHF10, MARCHF2, MARCHF5, MASP1, MATK, MBD5, MBNL2,
MBOAT1, MBOAT7, MCF2, MCFD2, MCIDAS, MCM3AP, MCTS1, MDH2, MECR, MED13L, MED15, MED17, MED4, MEF2D, MEPCE, METTL21C, METTL23, METTL3, MFAP2, MFAP4, MFSD6L, MGAT4D, MGST2, MGST3, MICALL1,
MICB, MICU1, MIDEAS, MIF4GD, MIS18BP1, MLEC, MLF2, MLLT10, MLLT6, MMP10, MMP12, MMP19, MMRN1, MN1, MOAP1, MOB3A, MORF4L2, MOV10, MPPE1, MPST, MPV17, MRAS, MRFAP1, MRFAP1L1, MRGPRD,
MRGPRE, MROH2A, MRPL1, MRPL33, MRPL34, MRPL39, MRPL4, MRPL43, MRPL52, MRPL55, MRPS21, MRPS27, MS4A10, MS4A14, MS4A6A, MSMP, MSRB3, MT1E, MT2A, MTA2, MTCH1, MTCH2, MTFR1L, MTMR11, MTMR12,
MTREX, MTSS2, MTUS1, MUC5B, MXD4, MYADM, MYBBP1A, MYL6, MYOD1, MYOF, N4BP2L2, NAA20, NAA50, NACA, NADK, NAE1, NAGK, NANOS1, NAP1L1, NAP1L4, NAT9, NCAM1, NCAPH2, NCBP2, NCK1,
NCOA5, NCSTN, NDN, NDRG1, NDST2, NDUFA10, NDUFA12, NDUFA3, NDUFA5, NDUFA8, NDUFAF2, NDUFAF8, NDUFB1, NDUFB4, NDUFB5, NDUFB6, NDUFB9, NDUFS1, NDUFS7, NEK9, NELFB, NELFCD, NFATC2IP, NFE2L2, NFIL3,
NFX1, NFYB, NFYC, NHERF2, NHP2, NICN1, NINJ1, NIPAL2, NIT2, NLGN2, NLRP13, NLRP7, NMD3, NMRAL1, NMRK1, NMT1, NMU, NNT, NOAZFP, NOBOX, NOL11, NOL7, NONO, NOP56, NOSTRIN,
NOTCH2, NPM1, NPM3, NPY5R, NQO2, NR2F1, NR2F2, NR3C1, NR4A1, NRDC, NRXN2, NSD1, NSMCE2, NT5DC2, NT5E, NTAN1, NTF4, NTRK1, NUAK2, NUCB2, NUCKS1, NUDC, NUDT2, NUDT5, NUMA1,
NUMB, NUP160, NUP98, NUPR1, NXF1, NXPH1, NYAP2, OARD1, OAZ3, OCIAD1, OCRL, OLFML1, OR10Q1, OR1Q1, OR2D3, OR2M4, OR2Z1, OR4C3, OR4K1, OR4K15, OR4X2, OR51M1, OR51Q1, OR5T3, OR8K1,
OR9K2, ORMDL2, ORMDL3, OSBP2, OSBPL5, OSTC, OSTM1, OTOP3, OTP, OVOL1, OXER1, OXR1, P2RX2, P4HA1, PABPC1L, PACSIN2, PAFAH1B1, PAICS, PAIP1, PALLD, PAPOLB, PAPPA2, PAPSS1, PARP9, PAX8,
PAX9, PAXX, PBRM1, PBXIP1, PCDHA4, PCDHB11, PCGF2, PCGF3, PCNP, PCOLCE, PCSK4, PCYT1A, PDCD2, PDCL2, PDE8B, PDGFRL, PDK4, PDS5B, PDZD9, PEF1, PELP1, PER1, PER3, PERP, PEX5,
PFDN5, PFKP, PFN1, PGA3, PGM2, PGM5, PGRMC1, PHACTR3, PHAX, PHB1, PHF12, PHF14, PHF2, PHF23, PHKA2, PHKB, PHKG2, PHLDA2, PHLDB2, PIAS3, PIEZO1, PIF1, PIGF, PIGP, PIGQ,
PIGT, PIH1D1, PIK3C3, PIM3, PIP4K2A, PIP4K2B, PKP1, PLA2G5, PLAAT2, PLAAT3, PLAAT4, PLAAT5, PLAUR, PLD2, PLEKHB2, PLEKHG4B, PLK2, PLPP2, PLPP5, PLRG1, PLSCR1, PLSCR3, PLSCR4, PLVAP, PLXDC1,
PLXDC2, PLXNA3, PMCH, PMPCA, PNISR, PNKP, PNLIPRP3, PNRC2, POGZ, POLD2, POLD4, POLDIP3, POLE4, POLL, POLR2B, POLR2E, POLR2H, POMGNT2, POMP, POMT1, POU2AF1, PPA1, PPEF1, PPEF2, PPIB,
PPIC, PPIG, PPIL1, PPIL2, PPM1G, PPP1CB, PPP1R11, PPP1R12A, PPP4R1, PPWD1, PRDM14, PREB, PRICKLE2, PRKRIP1, PRLR, PRMT1, PRMT8, PROKR2, PRPF31, PRPS2, PRR13, PRR15, PRR15L, PRR36, PRRC1,
PRRT2, PSENEN, PSMB1, PSMB5, PSMB7, PSMB8, PSMC2, PSMC3, PSMC5, PSMC6, PSMD13, PSMD2, PSME1, PSME2, PSME3, PSMF1, PSPC1, PTBP1, PTBP2, PTBP3, PTCH1, PTCHD4, PTDSS1, PTGFR, PTMA,
PTN, PTOV1, PTP4A1, PTP4A3, PTPN11, PTPN12, PTPRF, PTPRQ, PTPRS, PUF60, PUM1, PWP1, PXDC1, PXT1, PYCR2, PYGO2, PYM1, QARS1, QRICH1, RAB12, RAB24, RAB28, RAB31, RAB3GAP1, RAB3IL1,
RAB41, RAB5A, RAB5IF, RAB6A, RAB7A, RAB8A, RAB9A, RABGAP1, RABL6, RAD21, RAD23A, RAD51C, RAET1E, RAI2, RALY, RAMP1, RAMP2, RAMP3, RAN, RANBP10, RANGAP1, RANGRF, RAP1B, RAPGEF2, RARG,
RARRES2, RASGRP2, RASSF2, RASSF8, RBBP7, RBBP8NL, RBCK1, RBFOX2, RBIS, RBM10, RBM12, RBM14-RBM4, RBM24, RBM25, RBM34, RBM42, RBM4B, RBM5, RBM8A, RBMX, RBMXL1, RBP7, RBPJ, RBPMS2, RCC2,
RCHY1, RDH10, RDH11, RDH14, RELA, REPIN1, RER1, RERG, RETNLB, RFPL4A, RFPL4AL1, RFX5, RGL2, RGS1, RGS2, RGS6, RHBDF1, RHBDL1, RHBG, RHCG, RHOB, RHOQ, RIMS1, RINL, RIPPLY3,
RMDN1, RMP64, RNASEH2C, RNF103-CHMP3, RNF115, RNF128, RNF150, RNF214, RNF220, RNPEP, RNPS1, ROMO1, RPL10L, RPL13A, RPL14, RPL15, RPL22, RPL22L1, RPL23, RPL26, RPL27, RPL27A, RPL29, RPL31, RPL35,
RPL35A, RPL36A, RPL37, RPL37A, RPL39, RPL5, RPL6, RPL7L1, RPLP1, RPN1, RPN2, RPP21, RPRD1A, RPRD1B, RPS10, RPS12, RPS13, RPS14, RPS15, RPS16, RPS19, RPS2, RPS20, RPS23, RPS25,
RPS27, RPS3, RPS3A, RPS4X, RPS5, RPS6KA2, RPS7, RPS9, RPSA, RRP7A, RSAD1, RSL1D1, RSL24D1, RSRC2, RSU1, RTF2, RTL4, RTN4, RTP2, RTP3, RTRAF, RUVBL1, RWDD3, S100A9, S100Z,
S1PR3, SAFB, SALL1, SAMD15, SAP30BP, SAP30L, SARAF, SARNP, SART3, SAT2, SAXO5, SCAF8, SCAMP2, SCAMP4, SCARB2, SCEL, SCGB1D2, SCGB2A1, SCGB2A2, SCOC, SCPEP1, SCRN1, SCTR, SDAD1, SDHC,
SEC11A, SEC13, SEC14L2, SEC23A, SEC24D, SEC31A, SECISBP2L, SELENOF, SELENON, SELENOW, SEMA3E, SEMG2, SENP7, SEPTIN5, SEPTIN9, SERBP1, SERF1B, SERF2, SERINC2, SERPINA5, SERPINB5, SERPINE2, SERTM1, SESTD1, SET,
SF3A1, SF3A2, SF3A3, SF3B1, SF3B2, SF3B3, SF3B6, SFSWAP, SGCE, SGIP1, SGO1, SH2B1, SH2D1B, SH3BGRL3, SH3BP5, SH3D19, SH3GL1, SIAH2, SIGLECL1, SINHCAF, SIRAL2, SIRT2, SIX1, SKIC8, SKP1,
SLAIN2, SLC17A3, SLC22A1, SLC22A17, SLC22A24, SLC25A23, SLC25A25, SLC25A27, SLC25A28, SLC25A3, SLC25A36, SLC25A4, SLC25A5, SLC25A6, SLC2A4RG, SLC30A9, SLC34A2, SLC35B1, SLC35B2, SLC37A2, SLC38A10, SLC39A1, SLC39A5, SLC39A6, SLC39A9,
SLC3A2, SLC40A1, SLC44A1, SLC4A9, SLC51B, SLC66A3, SLC6A14, SLC6A5, SLC71A1, SLC71A2, SLCO2A1, SLCO4C1, SLF2, SLX4IP, SMAD5, SMARCA1, SMARCA4, SMARCC2, SMARCD2, SMARCE1, SMIM7, SMNDC1, SMOC2, SMTNL1, SMU1,
SMUG1, SNAPC2, SNAPC3, SNCA, SNRNP25, SNRNP35, SNRPB, SNRPN, SNURF, SNX1, SNX20, SNX33, SNX9, SON, SORBS1, SOWAHB, SOX2, SPART, SPATA13, SPATA9, SPCS2, SPDYE3, SPECC1, SPEF2, SPG7,
SPIDR, SPINK5, SPINT1, SPINT2, SPOP, SPPL3, SPRR1A, SPTBN1, SPTSSA, SQSTM1, SREBF1, SRI, SRP14, SRP54, SRP9, SRPX, SRRM1, SRRM2, SRSF1, SRSF11, SRSF2, SRSF6, SSBP2, SSBP3, SSMEM1,
SSNA1, SSPN, SSR2, SSR3, SSRP1, STAC, STARD10, STAT1, STAU1, STAU2, STK25, STMN3, STMN4, STX11, STX16, STX18, STX8, SUB1, SUCLG2, SUGP1, SUMF2, SUMO1, SUMO4, SUN1, SUN2,
SUPT16H, SURF4, SUZ12, SVBP, SVOPL, SWI5, SYMPK, SYN3, SYNCRIP, SYPL1, SYT1, SYT13, SYT5, SYT6, TAAR1, TAB2, TADA3, TAF13, TAF15, TAF1C, TAF9B, TAGLN, TAGLN2, TALDO1, TAMALIN,
TAPBP, TARBP2, TARDBP, TAS1R1, TATDN2, TBC1D10B, TBC1D17, TBC1D8, TBCA, TBCD, TBL1X, TBL1XR1, TBPL1, TCAF1, TCEA3, TCEAL8, TCF23, TCF25, TCIM, TCTN3, TDG, TDRD1, TEAD1, TEAD2, TEDC2,
TEKT2, TENT2, TESK1, TEX13B, TEX2, TFPI2, TGFBR2, TGIF2, TGM5, TGOLN2, THAP11, THAP3, THBS4, THRAP3, THSD7B, THY1, TIA1, TIAL1, TIMM10, TIMM17B, TIMM9, TIMP1, TIMP4, TINF2, TIPRL,
TKT, TLE4, TLE5, TLK1, TLR7, TLR9, TLX3, TM9SF2, TM9SF3, TM9SF4, TMA7, TMBIM1, TMBIM4, TMBIM6, TMC2, TMED1, TMED2, TMED4, TMED9, TMEM106C, TMEM109, TMEM129, TMEM132A, TMEM134, TMEM14A,
TMEM14B, TMEM14C, TMEM154, TMEM165, TMEM167A, TMEM167B, TMEM176B, TMEM179B, TMEM181, TMEM183A, TMEM184C, TMEM205, TMEM208, TMEM230, TMEM233, TMEM256, TMEM35B, TMEM45B, TMEM50A, TMEM54, TMEM59, TMEM80, TMEM87A, TMEM9, TMIGD1,
TMOD1, TMPRSS11B, TMPRSS9, TMSB10, TNFAIP1, TNFAIP8L2-SCNM1, TNFRSF11B, TNFRSF1A, TNFSF18, TNKS2, TNNT1, TNPO1, TNRC6A, TNS2, TOM1, TOMM20, TOMM22, TOP2B, TP53AIP1, TP53I13, TP53I3, TPCN1, TPD52L2, TPGS1, TPH2,
TPM2, TPPP2, TPRG1L, TPST1, TPT1, TRA2B, TRAM1, TRAP1, TRAPPC1, TRAPPC12, TREML2, TRH, TRIM27, TRIM33, TRIM44, TRIM54, TRIM67, TRIM7, TRIO, TRIP10, TRMT11, TRPM6, TSC22D1, TSC22D3, TSG101,
TSPAN1, TSPAN16, TSPAN3, TSPAN5, TSPAN6, TSPAN7, TTC28, TTC31, TTLL2, TTLL3, TTLL6, TUB, TUBG1, TUBG2, TUBGCP6, TUFM, TULP2, TUSC3, TUT1, TWIST1, TXLNA, TXNDC5, TYK2, U2AF1L4, U2SURP,
UAP1, UBA2, UBA3, UBALD2, UBE2A, UBE2D3, UBE2J2, UBE2Q1, UBE2Q2, UBE2QL1, UBE2R2, UBE2U, UBE2V1, UBE2V2, UBE3B, UBL3, UBLCP1, UBQLN1, UBQLN2, UBQLN4, UBXN4, UCHL1, UCK1, UCN3, UFD1,
UGP2, UNC50, UPF1, UQCR10, UQCRB, UQCRC1, UQCRFS1, URM1, USF2, USH1G, USP11, USP17L10, USP17L15, USP17L18, USP17L2, USP17L20, USP17L21, USP39, USP44, USP9X, UTP3, UTS2B, UVRAG, VAMP2, VAMP3,
VAPA, VBP1, VCAN, VCL, VCP, VDAC3, VEGFB, VENTX, VGLL4, VHL, VMO1, VNN1, VPS26A, VPS29, VPS39, VPS4B, VPS52, VPS54, VSX2, VWA2, VWA5B1, WARS1, WASHC4, WASHC5, WBP1L,
WBP2, WBP4, WDR27, WDR33, WDR45, WDR73, WDR74, WDR75, WDR82, WDR83OS, WEE2, WFDC2, WIPF1, WLS, WNK4, WNT7B, WTIP, XAB2, XCR1, XK, XPA, XPO6, XRCC6, XRN2, YES1,
YIPF2, YIPF5, YKT6, YME1L1, YPEL3, YPEL5, YTHDC1, YTHDF1, YTHDF2, YWHAZ, ZBED11, ZBTB35, ZC2HC1A, ZC3H15, ZC3H18, ZC3H7A, ZCCHC12, ZDHHC14, ZDHHC16, ZDHHC20, ZDHHC4, ZDHHC5, ZDHHC6, ZEB1, ZFAND5,
ZFC3H1, ZFHX4, ZFP36, ZFP62, ZFYVE21, ZHX1, ZIC3, ZNF106, ZNF146, ZNF185, ZNF207, ZNF233, ZNF280A, ZNF280D, ZNF296, ZNF3, ZNF302, ZNF32, ZNF358, ZNF397, ZNF428, ZNF474, ZNF496, ZNF609, ZNF628,
ZNF644, ZNF66, ZNF664, ZNF706, ZNF740, ZNF80, ZNF830, ZNF831, ZNHIT3, ZRANB2, ZSCAN22, ZSWIM8, ZZZ3
